positive regulation of cardiac muscle myoblast proliferation
Homo sapiens, Gene Ontology annotations

Any process that activates or increases the frequency, rate or extent of cardiac muscle myoblast proliferation.

Identifier: GO:0110024
Parent terms: is a regulation of cardiac muscle myoblast proliferation; is a positive regulation of myoblast proliferation
Regulates: positively regulates cardiac muscle myoblast proliferation
Aspect: biological process
Evidence codes: IDA direct assay; IMP mutant phenotype

Genes annotated directly (4):
- ATF2 (activating transcription factor 2): involved in, IDA PMID:22982025
- MALAT1 (metastasis associated lung adenocarcinoma transcript 1): involved in, IMP (part of cellular response to hypoxia) PMID:29605300
- GATA6 (GATA binding protein 6): involved in, IDA (acts on population of fetal cardiomyocyte) PMID:25068583
- MEIS2 (Meis homeobox 2): involved in, IDA (acts on population of fetal cardiomyocyte) PMID:26512644
